# circadian temperature homeostasis (GO:0060086)

Organism: Mus musculus
Source: miEAA, GO Annotations indirect mature

microRNAs (12):
mmu-miR-181a-5p, mmu-miR-26a-5p, mmu-miR-329-3p, mmu-miR-362-3p, mmu-miR-466f-3p, mmu-miR-466g, mmu-miR-466i-3p, mmu-miR-466m-3p, mmu-miR-466o-3p, mmu-miR-705, mmu-miR-7578, mmu-miR-9-5p
